negative regulation of translational elongation (GO:0045900)
Mus musculus, miEAA, GO Annotations indirect mature

microRNAs (8):
mmu-miR-340-5p, mmu-miR-9-5p, mmu-miR-15a-5p, mmu-miR-26a-5p, mmu-miR-324-3p, mmu-let-7b-5p, mmu-miR-541-5p, mmu-miR-758-3p
